Compounds and their targets, Probes & Drugs
Organism: Homo sapiens

PD232392: TGR (biochemical pActivity 4.55); L3MBTL1 (biochemical pActivity 4.55); POLB (biochemical pActivity 5.05)
PD120759: TGR (biochemical pActivity 4.55); L3MBTL1 (biochemical pActivity 4.6)
WAY-651783: TGR (biochemical pActivity 4.55); MAPT (biochemical pActivity 4.6)
Midecamycin: TGR (biochemical pActivity 4.6)
PD226844: TGR (biochemical pActivity 4.6)
PD228966: TGR (biochemical pActivity 4.6); CAWG_05553 (cellular pActivity 5.72)
WAY-298265: TGR (biochemical pActivity 4.6); FFP (biochemical pActivity 4.5); TSHR (biochemical pActivity 4.4)
WAY-332022: TGR (biochemical pActivity 4.65)
AM001: TGR (biochemical pActivity 4.65)
PD231760: TGR (biochemical pActivity 4.65)
PD232217: TGR (biochemical pActivity 4.65)
WAY-227080: TGR (biochemical pActivity 4.65); AMPC (biochemical pActivity 4.25)
PD233542: TGR (biochemical pActivity 4.65); DNAB (biochemical pActivity 4.96); RECA (biochemical pActivity 5.74)
PD227227: TGR (biochemical pActivity 4.65); MAPK1 (biochemical pActivity 5.3)
PD241687: TGR (biochemical pActivity 4.65); NCF1 (cellular pActivity 2.97); ADRB1 (biochemical pActivity 6.66; cellular pActivity 6.65)
PD231931: TGR (biochemical pActivity 4.7)
WAY-620097: TGR (biochemical pActivity 4.7); GAA (biochemical pActivity 4.35)
WAY-358799: TGR (biochemical pActivity 4.7); HPGD (biochemical pActivity 4.4)
WAY-611612: TGR (biochemical pActivity 4.7); KDM4E (biochemical pActivity 4.7); GAA (biochemical pActivity 4.25)
PD129906: TGR (biochemical pActivity 4.7); MAPT (biochemical pActivity 4.45)
DIETHANOLAMINE: TGR (biochemical pActivity 4.75); HSD17B10 (biochemical pActivity 4.5); ALDH1A1 (biochemical pActivity 4.55)
PD233029: TGR (biochemical pActivity 4.75); MAPT (biochemical pActivity 5.0); FTL (biochemical pActivity 4.6)
WAY-642491: TGR (biochemical pActivity 4.75); RORC (biochemical pActivity 5.25)
MECLOCYCLINE SULFOSALICYLATE: TGR (biochemical pActivity 4.75); USP2 (biochemical pActivity 4.65); L3MBTL1 (biochemical pActivity 6.35)
PD241370: TGR (biochemical pActivity 4.8); POLB (biochemical pActivity 5.3)
WAY-655200: TGR (biochemical pActivity 4.8); TDP1 (biochemical pActivity 4.4)
WAY-332027: TGR (biochemical pActivity 4.85)
WAY-332060: TGR (biochemical pActivity 4.85); NS1 (biochemical pActivity 5.4)
WAY-347385: TGR (biochemical pActivity 4.85); TSHR (biochemical pActivity 5.3); MAPT (biochemical pActivity 4.65)
PD225974: TGR (biochemical pActivity 4.9)
PD232492: TGR (biochemical pActivity 4.9)
CB-103: TGR (biochemical pActivity 4.9); KDM4E (biochemical pActivity 4.45)
WAY-332053: TGR (biochemical pActivity 4.9); NS1 (biochemical pActivity 5.15)
PD232261: TGR (biochemical pActivity 4.95)
β-catenin modulator IIa-661: TGR (biochemical pActivity 4.95); NS1 (biochemical pActivity 5.1)
PD228199: TGR (biochemical pActivity 5.0)
PD232663: TGR (biochemical pActivity 5.0)
WAY-380429: TGR (biochemical pActivity 5.0); AMPC (biochemical pActivity 6.2)
Prunetrin: TGR (biochemical pActivity 5.0); NPC1 (biochemical pActivity 5.8); RAB9A (biochemical pActivity 5.4)
WAY-346763: TGR (biochemical pActivity 5.0); RORC (biochemical pActivity 6.1); MAPT (biochemical pActivity 5.1)
